# Adult Primary Cutaneous Anaplastic Large Cell Lymphoma

Organism: Homo sapiens
Source: DisGeNET, all sources
Class: Neoplastic Process

Score 0.1 to 0.3 (1):
TNFRSF8

Score below 0.1, mostly text-mined (11):
- ALK (ALK receptor tyrosine kinase)
- ACSBG1 (acyl-CoA synthetase bubblegum family member 1)
- RAPH1 (Ras association (RalGDS/AF-6) and pleckstrin homology domains 1)
- ACVRL1 (activin A receptor like type 1)
- IRF4 (interferon regulatory factor 4)
- MUC1 (mucin 1, cell surface associated)
- SATB1 (SATB homeobox 1)
- SLPI (secretory leukocyte peptidase inhibitor)
- TOX (thymocyte selection associated high mobility group box)
- SMUG1 (single-strand-selective monofunctional uracil-DNA glycosylase 1)
- FOXP3 (forkhead box P3)

UMLS: C1332214
